marks
Homo sapiens, Harmonizome dataset GeneRIF Biological Term Annotations

Set type: biological term
Association: gene-biological term associations from literature-supported statements describing functions of genes
Measurement: association by literature curation

Genes (108):
- ASF1A (anti-silencing function 1A histone chaperone)
- NFKB1 (nuclear factor kappa B subunit 1)
- PIDD1 (p53-induced death domain protein 1)
- PML (PML nuclear body scaffold)
- FXN (frataxin)
- EOMES (eomesodermin)
- HDAC9 (histone deacetylase 9)
- KMT5A (lysine methyltransferase 5A)
- KLF14 (KLF transcription factor 14)
- KDM5B (lysine demethylase 5B)
- TINF2 (TERF1 interacting nuclear factor 2)
- PHLDA1 (pleckstrin homology like domain family A member 1)
- CBX3 (chromobox 3)
- ESR1 (estrogen receptor 1)
- CBX5 (chromobox 5)
- OLFM4 (olfactomedin 4)
- INS (insulin)
- KAT6B (lysine acetyltransferase 6B)
- YBX1 (Y-box binding protein 1)
- CASP2 (caspase 2)
- KMT2A (lysine methyltransferase 2A)
- HDAC1 (histone deacetylase 1)
- ABCB5 (ATP binding cassette subfamily B member 5)
- BAALC (BAALC binder of MAP3K1 and KLF4)
- DCLK1 (doublecortin like kinase 1)
- TGFBR2 (transforming growth factor beta receptor 2)
- RELN (reelin)
- AR (androgen receptor)
- TPBG (trophoblast glycoprotein)
- FBXO22 (F-box protein 22)
- ZNF350 (zinc finger protein 350)
- KAT6A (lysine acetyltransferase 6A)
- PELP1 (proline, glutamate and leucine rich protein 1)
- MSH5 (mutS homolog 5)
- STX1A (syntaxin 1A)
- CYP7A1 (cytochrome P450 family 7 subfamily A member 1)
- KDM3A (lysine demethylase 3A)
- PRMT1 (protein arginine methyltransferase 1)
- KCNH2 (potassium voltage-gated channel subfamily H member 2)
- TP53 (tumor protein p53)
- ITGA6 (integrin subunit alpha 6)
- CD6 (CD6 molecule)
- ACD (ACD shelterin complex subunit and telomerase recruitment factor)
- SDC1 (syndecan 1)
- NCR1 (natural cytotoxicity triggering receptor 1)
- TNFRSF9 (TNF receptor superfamily member 9)
- IGF2 (insulin like growth factor 2)
- SOX2 (SRY-box transcription factor 2)
- TDRD3 (tudor domain containing 3)
- NR0B2 (nuclear receptor subfamily 0 group B member 2)
- KDM4A (lysine demethylase 4A)
- H4C16 (H4 histone 16)
- CDK7 (cyclin dependent kinase 7)
- HLA-DRB1 (major histocompatibility complex, class II, DR beta 1)
- TRIM28 (tripartite motif containing 28)
- FGF19 (fibroblast growth factor 19)
- TGFB1 (transforming growth factor beta 1)
- NSD1 (nuclear receptor binding SET domain protein 1)
- TLR9 (toll like receptor 9)
- TWIST1 (twist family bHLH transcription factor 1)
- CD44 (CD44 molecule (IN blood group))
- KDM6A (lysine demethylase 6A)
- PDX1 (pancreatic and duodenal homeobox 1)
- HNF4A (hepatocyte nuclear factor 4 alpha)
- MAVS (mitochondrial antiviral signaling protein)
- MYC (MYC proto-oncogene, bHLH transcription factor)
- EED (embryonic ectoderm development)
- NCAM1 (neural cell adhesion molecule 1)
- DAZL (deleted in azoospermia like)
- KDM1A (lysine demethylase 1A)
- NR5A2 (nuclear receptor subfamily 5 group A member 2)
- TOP1 (DNA topoisomerase I)
- STK11 (serine/threonine kinase 11)
- RARRES2 (retinoic acid receptor responder 2)
- VWF (von Willebrand factor)
- MYCN (MYCN proto-oncogene, bHLH transcription factor)
- VTRNA2-1 (vault RNA 2-1)
- RCOR1 (REST corepressor 1)
- F8 (coagulation factor VIII)
- TRIM25 (tripartite motif containing 25)
- SS18 (SS18 subunit of BAF chromatin remodeling complex)
- RNF168 (ring finger protein 168)
- CTCF (CCCTC-binding factor)
- MBD2 (methyl-CpG binding domain protein 2)
- ACKR3 (atypical chemokine receptor 3)
- TFF1 (trefoil factor 1)
- HAND1 (heart and neural crest derivatives expressed 1)
- SUV39H1 (SUV39H1 histone lysine methyltransferase)
- HDAC2 (histone deacetylase 2)
- H2AZ1 (H2A.Z variant histone 1)
- ASF1B (anti-silencing function 1B histone chaperone)
- NOS3 (nitric oxide synthase 3)
- MBD3 (methyl-CpG binding domain protein 3)
- PTPRR (protein tyrosine phosphatase receptor type R)
- RNF20 (ring finger protein 20)
- CENPA (centromere protein A)
- ENG (endoglin)
- ITGA2 (integrin subunit alpha 2)
- BCR (BCR activator of RhoGEF and GTPase)
- SETDB2 (SET domain bifurcated histone lysine methyltransferase 2)
- RNF8 (ring finger protein 8)
- SYN1 (synapsin I)
- H3-4 (H3.4 histone, cluster member)
- KCNQ1 (potassium voltage-gated channel subfamily Q member 1)
- CARD11 (caspase recruitment domain family member 11)
- HNRNPA2B1 (heterogeneous nuclear ribonucleoprotein A2/B1)
- SAP130 (Sin3A associated protein 130)
- L3MBTL2 (L3MBTL histone methyl-lysine binding protein 2)
